Disease: cocaine dependence
Species: Saccharomyces cerevisiae S288C
Database: Alliance of Genome Resources disease annotations
Description: A drug dependence that is a psychological dependency on the regular use of cocaine.
Identifier: DOID:9975
Synonyms: cocaine addiction; cocaine dependences
Parent terms: is a Cocaine-Related Disorders; is a drug dependence
Evidence codes: IEA electronic annotation

Associated genes (14):
- AMD2 (putative amidase): marker via orthology, IEA based on Faah (Rno)
- CMK1 (calmodulin-dependent protein kinase CMK1): implicated via orthology, IEA based on CAMK4 (Hsa)
- CMK2 (calmodulin-dependent protein kinase CMK2): implicated via orthology, IEA based on CAMK4 (Hsa)
- FMP30 (N-acetylphosphatidylethanolamine-hydrolyzing phospholipase D): marker via orthology, IEA based on Napepld (Rno)
- FUS3 (mitogen-activated serine/threonine-protein kinase FUS3): implicated via orthology, IEA based on Mapk1 (Rno), Mapk3 (Rno)
- HST1 (histone deacetylase HST1): marker via orthology, IEA based on Sirt1 (Rno)
- HST2 (histone deacetylase HST2): marker via orthology, IEA based on Sirt2 (Rno)
- KSS1 (mitogen-activated serine/threonine-protein kinase KSS1): implicated via orthology, IEA based on Mapk1 (Rno), Mapk3 (Rno)
- SEC18 (AAA family ATPase SEC18): implicated via orthology, IEA based on NSF (Hsa)
- SIR2 (NAD-dependent histone deacetylase SIR2): marker via orthology, IEA based on Sirt1 (Rno)
- SNF2 (SWI/SNF catalytic subunit SNF2): implicated via orthology, IEA based on Smarca4 (Rno)
- STH1 (RSC chromatin remodeling complex ATPase subunit STH1): implicated via orthology, IEA based on Smarca4 (Rno)
- YJU3 (acylglycerol lipase): marker via orthology, IEA based on Mgll (Rno)
- YVC1 (Yvc1p): implicated via orthology, IEA based on Trpv1 (Rno)
